Organism: Mus musculus
Source: DIANA-TarBase v9

Targets supported by HITS-CLIP (104):
6030458C11Rik Abca1 Actb Acvr2a Ahcyl2 Alg9 Ampd3 Anapc5 Arid4b Arid5b Atf4 Atg13 Atp5f1a Atp6v1b2 Bcl2 Cbx6 Cct2 Cct5 Cd37 Cish Cltc Ddit4 Dgka Dnajc3 Dsg2
Eif4a1 Eif4g1 Eif4g2 Ell2 Enc1 Epn1 Fam169a Fbxw8 Ftsj3 Gga1 Gpr107 Hmgcs1 Il6ra Irf1 Jarid2 Kat6a Kmt2d Lars1 Mat2a Mbnl1 Mcm3 Mfsd12 Mfsd2a Mtch1 Mtmr3
Ncoa7 Nfyb Ninl Nrgn Nucleolin Osm Otud4 Pdcd11 Peg3 Pik3c2b Polq Prkaa1 Prkar2a Prr5 Ptges3 Riok3 Rpap1 Rpl4 Rragd Rreb1 Rrm2 Senp3 Slc22a23 Slc35a2 Slmap
Sos1 Srpk1 Stk11 Supt4a Taok1 Tars1 Tfrc Tmem184b Tmem248 Tnfrsf12a Tpcn1 Trappc10 Trim71 Trip12 Trp53inp1 Txnip Ubap2 Ube2b Usb1 Usp32 Vcpip1 Virma Xbp1 Zbtb38 Zcchc24
Zfp367 Zfp60 Zfp800 Zranb3

microRNA: mmu-miR-302b-3p
